Phenotype: antennal glomerulus DM6
Species: Drosophila melanogaster
Database: FlyBase phenotype annotations (phenotypic class, or the anatomical structure affected)

Genes whose perturbation gives this phenotype (1):
- acj6 (abnormal chemosensory jump 6): acj6<6> (somatic clone) PMID:12553905
